PMC6714804-JVI.00714-19-sd003.xlsx-M41 Vs Mock TL up-Unnamed 1
Homo sapiens, Enrichr library Rummagene signatures

Study: PMC6714804
Set type: gene sets mined from supplementary tables of open-access papers
Resource: https://rummagene.com/

Labelled up (42):
CSRP1, MXI1, ARHGDIA, TAGLN2, TPT1, NFE2L1, RHOA, RPL37, SERP1, YWHAZ, TPM2, ARPC1A, RPS19, RSAD2, S100A6, OASL, RPL31, CSRP2, TUBB2B, CNBP, PNRC1, DCTN2, RPS8, HMGB1, RPS3A,
CHGB, TPM1, CSNK2A2, RPL38, MDK, MAPRE1, RPS25, TMSB4X, RPL36A, RPL21, CFL2, DAPK3, MT-ND6, TPT1P8, TPM4, PA2G4, EIF3H
